# cell-cell adherens junction

Organism: Homo sapiens
Source: Harmonizome dataset COMPARTMENTS Curated Protein Localization Evidence Scores
Set type: cellular component
Association: protein-cellular component associations by integrating evidence from manual literature curation
Measurement: association by literature curation

An adherens junction which connects a cell to another cell. (Gene Ontology, GO_0005913)

Genes (43):
FAT2 CTNNB1 JUP KIFC3 PTPRM SCRIB CAMSAP3 NDRG1 PLEKHA7 ZYX CTNNA3 PGM5 CDH1 VCL TJP1 NRAP SHROOM2 CDH2 NECTIN1 SORBS1 NECTIN2 DAG1 ACTN1 ITGA6 MYH9
SSX2IP GJA1 CDH3 XIRP1 AFDN DES NECTIN3 DLG5 CTNNA2 CTNNA1 TGM1 PARD3 TLN2 DSC2 CTNND1 DSP OXTR SPTAN1
